Organism: Homo sapiens
Source: Enrichr library BioPlex 2017
Set type: proteins that physically interact with the named protein or belong to its complex
Resource: http://bioplex.hms.harvard.edu/

Genes (12):
STAU1, RALYL, RPL30, RBM34, WDR46, RPL18A, DGCR8, ELAVL2, MAGEB10, ILF2, RASL10A, STRBP

Gene list: PRKRA
